lipase binding
Homo sapiens, Gene Ontology annotations

Binding to a lipase.

Identifier: GO:0035473
Parent terms: is a enzyme binding
Aspect: molecular function
Evidence codes: IBA biological aspect of ancestor; IDA direct assay; IEA electronic annotation; IPI physical interaction

Genes annotated directly (10):
- ANGPTL3 (angiopoietin like 3): enables, IPI with LPL (part of negative regulation of very-low-density lipoprotein particle remodeling; part of regulation of chylomicron remodeling) PMID:19542565
- ANGPTL4 (angiopoietin like 4): enables, IPI with LPL (part of negative regulation of very-low-density lipoprotein particle remodeling; part of regulation of chylomicron remodeling) PMID:19542565
- APOA5 (apolipoprotein A5): enables, IPI with LPL PMID:15178420; IPI with UniProtKB:P11151 (part of positive regulation of very-low-density lipoprotein particle remodeling) PMID:16806135
- APOB (apolipoprotein B): enables, IPI with UniProtKB:P07867 PMID:9685400
- APOH (apolipoprotein H): enables, IPI with LPL PMID:7417307
- CLPS (colipase): enables, IEA
- FAF2 (Fas associated factor family member 2): enables, IDA PMID:23297223
- GPIHBP1 (glycosylphosphatidylinositol anchored high density lipoprotein binding protein 1): enables, IPI with LPL PMID:20124439; IPI with UniProtKB:P11151 (has input LPL) PMID:29899144; IBA
- LRPAP1 (LDL receptor related protein associated protein 1): enables, IBA; IEA
- PLIN5 (perilipin 5): enables, IEA
